# Monomelic amyotrophy

Organism: Homo sapiens
Source: Enrichr library Rare Diseases AutoRIF Gene Lists
Set type: genes associated with a disease
Resource: https://amp.pharm.mssm.edu/geneshot/

Genes (25):
CCL5, C7, CD4, C5, NOTO, CPLANE1, VIP, POLE, ABR, C6, TARDBP, CCL2, MALL, NAPB, COIL, CTRL, C2, SLA, BCR, CAST, ADM, UCN, C3, SRI, AGA
